cardioblast migration to the midline involved in heart field formation (GO:0060975)
Danio rerio, FishEnrichr library GO Biological Process 2018

Set type: genes annotated to a Gene Ontology biological process

Genes (13):
gata6 sox32 pdgfaa slit2 gna13b gata5 pdgfra robo1 gna13a vegfaa tdgf1 gata4 snai1b
